Gene set: glial cell differentiation
Species: Homo sapiens
Database: Harmonizome dataset GO Biological Process Annotations 2015
Description: The process in which a relatively unspecialized cell acquires the specialized features of a glial cell. (Gene Ontology, GO_0010001)
Link: http://amigo.geneontology.org/amigo/term/GO:0010001
Set type: biological process

Genes (62):
ABL1, ABL2, APOE, BOK, CDH2, CDK5, CDKN2C, CNP, CSK, CYP11A1, DNER, DTX1, DUSP10, EGR1, EGR2, EIF2B5, ERBB2, ERBB3, FGF10, FGF5, GAP43, GFAP, GLI3, GPC1, HES1,
HES5, IGF1, KLF15, LEF1, LRP6, METRN, MMP24, MYRF, NAB1, NAB2, NEUROD4, NFIB, NFIX, NKX2-1, NKX2-2, NKX6-1, NLGN3, NOTCH1, NTRK2, PAX2, PAX6, PHOX2B, PLPP3, PTPRJ, PTPRZ1,
RELN, S100B, SHH, SOX10, SOX5, SOX6, SOX8, SOX9, STAT3, TRPC4, TSPAN2, VIM
